# ureteric bud morphogenesis

Organism: Gallus gallus
Source: Gene Ontology annotations
Aspect: biological process
Evidence codes: IEA electronic annotation

The process in which the ureteric bud is generated and organized.

Genes annotated directly (2):
- WNT11 (Wnt family member 11): involved in, IEA
- HES1 (hes family bHLH transcription factor 1): involved in, IEA

Further genes annotated to more specific terms (14):
KIF26B, NOG, PAX2, WT1, HS3ST3A1, GATA3, LHX1, GDNF, GREM1, FGF1, SOX9, TCF21, TMEM59L, BMP4

Identifier: GO:0060675
Parent terms: is a mesonephric tubule morphogenesis; part of ureteric bud development
Child terms with annotated genes: branching involved in ureteric bud morphogenesis (9); ureteric bud formation (4); ureteric bud elongation (2)
